Organism: Rattus norvegicus
Source: Gene Ontology annotations
Aspect: biological process
Evidence codes: ISO sequence orthology

Genes annotated directly (3):
- Enkur (enkurin, TRPC channel interacting protein): acts upstream of or within, ISO | involved in, ISO
- Dnaaf2 (dynein, axonemal, assembly factor 2): acts upstream of or within, ISO
- Ccdc39 (coiled-coil domain 39 molecular ruler complex subunit): acts upstream of or within, ISO

Genes annotated directly: involved in, ISO (4):
Cfap45 Ciroz Cfap52 Pierce1

GO term: establishment of left/right asymmetry
The initial formation of the type asymmetry in an organism's body plan or part of an organism with respect to the left and right halves.
Identifier: GO:0061966
Parent terms: is a determination of left/right symmetry
